cardiovascular system disease
Homo sapiens, Harmonizome dataset DISEASES Experimental Gene-Disease Association Evidence Scores

A disease of anatomical entity which occurs in the blood, heart, blood vessels or the lymphatic system that passes nutrients (such as amino acids and electrolytes), gases, hormones, blood cells or lymph to and from cells in the body to help fight diseases and help stabilize body temperature and pH to maintain homeostasis. (Human Disease Ontology, DOID_1287)

Set type: disease
Association: gene-disease associations by integrating evidence from experimental studies
Measurement: genetic association by data aggregation from genome-wide association and other genetic association studies

Genes (733):
CETP, CELSR2, FGG, BCHE, FGA, F5, SLC2A9, SLC17A3, SCN10A, F7, ZNF518B, ZFAT, PCSK9, CRP, F11, CCND3, FGB, KCNV2, PLRG1, PROC, FAM234A, RPL6, PROCR, EDEM2, GSS,
MMP3, PSRC1, HNF1A, F12, DSCAML1, MTAP, RASIP1, SLC35F1, CSK, PLA2G7, ICAM1, CIMAP1B, NPRL3, STXBP5, CASR, FGF5, KNG1, BLK, APOC1, TFR2, HK1, SYCE2, RCL1, TBX5, TFRC,
NFIA, NDST4, ZC3HC1, ARHGAP42, ATP2B1, USP24, BUD13, HCN4, PLG, ZSCAN2, ZPR1, RNF207, VTA1, TPTE2, MARCHF8, TWIST1, CDKN2AIP, CLCN6, OR10Z1, THRB, MEF2C, NUTF2, HBS1L, ATP1B1, NT5C2,
ZNF101, KCNH2, ZFHX3, HFE, APOA5, OASL, LPAL2, HSF2, SLC22A3, SCN5A, G6PD, IL6R, KCNN3, TOMM40, SH2B3, GALNT2, LEPR, ABO, MYL2, TRIB2, ZNF385B, HAND1, PRRX1, SLC8A1, TBX20,
LOC340340, IKZF1, RTCB, LIPA, FBXO7, LINC00477, FADS2, RBM38, BCL11A, SYNE2, FBN1, MAML2, CREBRF, RP1, CARINH, TMPRSS6, RBBP8, TCF21, BAZ1B, ADAMTS7, MAX, CHURC1, H1-6, NME7, DCHS2,
ITPKC, ADM, BAG3, CAV1, TYW3, LIG3, CCND2, JCAD, PRDM6, HRG, SUGP1, EBF1, MEIS1, MAP9, MS4A4E, HDAC9, ABCG5, BAG6, SMG6, E2F4, BCL3, LPA, ACOXL, ITGA9, AOPEP,
RASA2, FIGN, UMOD, ACAD10, HLA-DOB, MTNR1B, KITLG, OR4A47, FCGR2A, SYK, CD300LF, RAB37, MYH6, SOX17, GOSR2, SLC39A8, NKX2-3, HHIPL1, CYP17A1, SIPA1L1, ABCA1, NUDT19, DOCK7, GPR39, MLXIPL,
TAGLN, BAZ2B, GUCY1A1, OLFML2B, CPLX3, HEYL, MYO6, CXCL12, CDKN1A, GRIA1, C1orf185, CBS, NRG4, SMCR2, C4BPB, MRPS6, MIA, DAB2IP, VTI1A, TRIM58, MACO1, SETBP1, PCCB, SLC12A9, ESR1,
KCTD1, ATP5PO, UBE2L3, APOB, LPL, NINJ2, CNNM2, BCAM, MOV10, CABCOCO1, ABCG8, ZNF512, ZBTB17, POU5F1, C1orf226, WDR12, SMOC1, FADS1, DYNC2H1, LLPH, SERPINA1, SPATA31H1, OLFM3, ADRB1, PLEKHA7,
HEATR5B, STARD13, ULK4, DOCK6, CACNA1C, VMP1, ARHGAP24, CILP2, DENND4A, CCN3, SLC4A7, SYNPO2L, COL4A2, SLC17A4, PLCE1, CPS1, OR51V1, TKT, MYB, DNAH11, MACROD2, POC1B, CRIM1, PTPRC, ENPEP,
PRKCA, ANKS1A, USP3, HMGCR, LRIG1, LIPC, KLF12, CCDC162P, SNX17, SLC25A26, SMARCA4, NLRP3, CAPZA1, RPL21P44, APOE, SCARB1, CACNB2, PLCD3, SULF2, EDNRA, ATXN2, UFSP1, CASQ2, NPR3, SLC35D4,
PINX1, UBE2Z, COL17A1, GCKR, GRIN3A, FMR1, LAMA1, RNF213, GMPR, KCNE1, GALC, WNT11, MAP4, SLC12A3, LRRC7, FES, NGDN, NUP205, MRAS, PDYN, MTHFD1L, KCTD10, CENPU, BCAP29, LDLRAD4,
NLRC5, ACYP2, BOLL, YTHDC2, SUCLA2, AGBL1, ADGRD1, PABPC5, MTHFR, NECTIN2, COL4A1, CD40, SUPT3H, SLC17A1, COL11A2, ASB3, AP1G2, NCAN, GJA1, DKK1, VEGFA, CD34, LRIG3, ABCB11, FSTL4,
TFAP2B, ANO6, MECOM, DEGS2, DPEP2, HECTD4, SF3B1, TRAFD1, SLITRK5, LDAH, ESRRG, CFAP144, C12orf42, KLHL29, LDLR, SLIT2, PHACTR1, SLC7A13, IL1RAPL1, PLPP3, TRIM40, TNC, ANKRD44, APOA4, BRAP,
GFOD2, HJV, DPT, DAW1, ACAA2, TGFBR2, ZNF652, XRCC4, ZNF831, SMAD3, CASZ1, PARP14, STK39, TECRL, WNT8A, SLC24A3, CXCR4, APBB1IP, CMTM7, SNAI2, MTARC1, TEKT3, ATF1, PLCL1, MEPE,
MARCHF10, KCTD7, ARL5B, ABI2, RAPH1, TMEM212, F8, LINC00529, CHRNB4, ACVR1, NAA25, RCSD1, MRPL33, EFHB, RBKS, PCDH15, MED30, OSBPL10, FYB2, NKAIN4, TCL6, PRKCH, SPSB4, ARHGAP18, PPP4R1,
RNF130, ROCK2, TBC1D4, FLT1, FHL5, GLRX3, TTC29, TMEM44, ARHGAP10, AKAP19, SVIP, FAS, IMPA2, GRID1, CALCRL, MYO16, RAF1, WDR81, PARP4, RAI14, RPL3, BACE1, IRX4, FNDC1, PTPRG,
ZWINT, FGF1, RYR3, TMEM232, DNM2, PRKAG2, RGS1, FARS2, TMEM163, FUT4, CHRDL1, STN1, CLEC14A, WDR86, SLC4A4, ADAMTS6, ASZ1, SLC22A4, NAALADL2, PARP15, GATAD2A, TANC1, HLA-DPB2, TCF7L2, GCOM1,
SNAPC4, AP3B2, GALR1, ANTXR2, DAB1, FRMD4A, NRXN1, ZFPM2, RD3, XKR6, RGMA, VPS8, B4GALT4, MIA3, CUX2, ADAMTS20, PDE3A, CNOT1, LBH, EPB41L4A, POLG2, BARHL2, CNTN6, ASIC2, SPACA1,
VPS37A, GPR83, BTD, FRY, PKIA, IL5RA, TBL2, SLITRK1, ELMO1, SCHIP1, GPD2, KCNQ1, PPP4R2, CLDN15, PRKAR1A, CA8, SYNRG, TRPM7, TENM1, CEP85L, EIF3H, CDH4, GALNT17, ZNF536, FOXD3,
AKAP13, RASGRF1, ADAMTS12, SIK3, GPC6, AKT3, FAM120B, OCM2, PREX1, NEBL, CLSTN2, NOX5, WDFY4, BCL7B, SLC16A7, COL8A1, TTN, AP3M2, PELI1, FMO1, JAKMIP1, SPMIP10, AFF1, UST, RETN,
MYL12B, FTMT, GPATCH2L, RAP1GAP2, PDGFD, TSC22D1, LTA, LOXL1, LRIT3, ALDH1A2, MCTP2, PCSK2, SUSD1, CD36, SLC38A11, WWOX, ISX, NCKAP5, STK32B, STAB2, BET1L, LZTS1, SIN3A, ALDH2, HACE1,
OTUD7A, PPM1B, HNRNPA1P4, GOT2, OSBPL6, SLC9A9, KHDRBS2, CYP1A2, DLG2, ISL1, TMTC1, RPUSD4, HAVCR1, DPP6, KALRN, MYO1H, CNTNAP5, LAMC2, KIF20B, KATNAL1, GPM6A, CNTN4, ARHGAP25, TMEFF2, KDM4A,
SHLD1, MSRA, FMNL2, XYLB, LPAR3, TNIK, CAMK4, PRL, TRIM22, TRIM5, TNR, PDZRN3, RSPH4A, CRCP, RYR2, PABPC4L, HS3ST3A1, MOB3B, PHF11, OPRM1, ST3GAL4, MYH15, CLDN14, GPR101, PHLDA2,
DNAH5, KCNB2, LRRC63, ERMP1, DDX59, ADH1B, PLEKHG7, SELP, MYO1D, COLQ, ENTREP2, TENT5A, ANKRD6, TLE1, ZC3H12C, RNF157, ALDH5A1, SFRP2, DCN, CNGB3, ANP32B, PPP3CA, FAM241A, PLXNA2, BMPR1B,
EYA4, IQSEC3, IRF2BP2, UBE2E3, NUMB, RNFT1, FOXP1, GRIA3, CDH2, FAN1, GALNT13, CFAP44, GNA15, WRN, TMC7, AASS, TTC39B, PDZD8, CHL1, MEOX2, TIAM1, FAM174A, CLPTM1, DTNB, PCGF5,
PRR23E, PCGF3, BRINP3, CD82, INPP5D, MICAL3, TBC1D7, HLX, NBPF22P, EVX1, IGHV2-70, TLR10, KCNMA1, PSMC1, PSAT1, UTP20, MIR3667HG, OFCC1, PHYHIPL, BTBD1, FN1, NUDT12, SEZ6L, PDE4B, ADCY8,
PARVA, AGA, MCF2L, ITGA2, VAV2, IDI2, EDC4, SV2C, IGFBPL1, DCLK1, ROBO1, RASL11A, LPAR1, SYNE1, KCND3, EXOC4, FGF14, OMA1, PARM1, SLC2A13, ATP5MC3, ARFGEF3, PRKCE, RPLP1, FHIT,
MRPS22, CH25H, BAALC, HERPUD1, CRYBG1, DGKD, LHPP, ENO4, RPS17P5, WNT9B, CDK14, RPL14P1, PPM1L, THSD4, XKR9, TFPI, ITGA11, PUM3, PPARGC1A, TBPL2, NPAS3, DNAJC21, FZD8, MBP, VSTM2B,
SAFB2, IFRD1, PLEKHO2, IGSF5, RNF19A, CDH13, CIDEA, GPR137B
